Organism: Rattus norvegicus
Source: Gene Ontology annotations
Aspect: molecular function
Evidence codes: IEA electronic annotation; ISO sequence orthology

Genes annotated directly (2):
- Clp1 (cleavage factor polyribonucleotide kinase subunit 1): enables, IEA; ISO
- Nol9 (nucleolar protein 9): enables, ISO

GO term: ATP-dependent polyribonucleotide 5'-hydroxyl-kinase activity
Catalysis of the reaction: ATP + 5'-dephospho-RNA = ADP + 5'-phospho-RNA.
Identifier: GO:0051736
Synonyms: ATP-dependent polyribonucleotide kinase activity; ATP-dependent RNA kinase activity
Parent terms: is a ATP-dependent polynucleotide 5'-hydroxyl-kinase activity
